Cyld
Mus musculus, miEAA, miRTarBase mature

microRNAs (9):
- mmu-miR-1195
- mmu-miR-1199-5p
- mmu-miR-17-5p
- mmu-miR-203-3p
- mmu-miR-24-3p
- mmu-miR-3089-5p
- mmu-miR-3106-5p
- mmu-miR-384-3p
- mmu-miR-546
